Organism: Homo sapiens
Source: singleCellBase
Tissue: Multiple tissues

Markers, PMID 30833796 (3):
ALPL, BGLAP, POSTN

Cell type: Osteogenic cells, Multiple tissues
Papers: Osteogenesis depends on commissioning of a network of stem cell transcription factors that act as repressors of adipogenesis
